Organism: Candida parapsilosis CDC317
Source: Gene Ontology annotations
Aspect: cellular component
Evidence codes: IEA electronic annotation

Genes annotated directly: located in, IEA (5):
CDC24, CDC42, FKS1, FLC2, RGD1

Further genes annotated to more specific terms (1):
- YPT31 (Rab family GTPase)

GO term: cleavage furrow
The cleavage furrow is a plasma membrane invagination at the cell division site. The cleavage furrow begins as a shallow groove and eventually deepens to divide the cytoplasm.
Identifier: GO:0032154
Parent terms: is a plasma membrane region; part of cell division site
Child terms with annotated genes: cleavage furrow leading edge (1)
